# POU4F1 (POU class 4 homeobox 1)

Organism: Homo sapiens
Source: ChEA3 tissue library, endocrine glands
Content: genes co-expressed with the factor in samples of this tissue

Co-expressed genes (300):
GUCY1B2, IGHV3-42, HTR5A, RP11-353J17.3, FIMP1, IGHV3-65, SCRT2, CH17-212P11.8, RP11-63E5.1, TRAV36DV7, PSAT1P3, RP11-98L5.4, CSN1S2AP, IGKV1-22, TSHB, IGLC5, BSNDP3, MMP9, KLRF2, IGKV2D-18, AC073325.2, FCRL4, AP001342.1, RP11-752G15.4, IGLV3-6,
IGLJ1, RP11-401G5.1, TLR12P, KIR3DL2, NENFP3, KRT127P, EIF4E1B, IGLV11-55, CA10, OR2AL1P, IGLV3-24, AC079395.1, INA, NPVF, TRBJ2-2, GRAMD4P2, TRAV24, OR1AA1P, MAGEB18, AC007253.1, RP11-443I9.1, EIF4EP4, AC103563.2, AC073464.6, OR12D3,
IGKV2OR2-10, RP11-404F10.6, TCP11X2, AC116050.1, IGLV1-50, RAD1P2, HMGB1P36, RESP18, RP13-619I2.2, AC103563.3, RP11-314N2.2, TMSB4XP8, MEPE, CDK5R2, FDCSP, RP11-428P16.3, ATP1A3, CTD-2336H13.1, ZNF861P, RP11-496I2.8, ENTHD1, IGKV2D-23, RP11-341A11.3, OR2P1P, FMO10P,
IGHV3-54, NCR2, MSX2P1, TRIM43CP, TRAV38-2DV8, TRBV30, IGHV3OR16-11, OR4M1, RPL9P33, CACNG7, AC133551.1, CXCL12, RP11-483E23.4, IGLC4, PCMTD1P2, IGHV3OR16-10, TNP2, ACTL6B, DHRS2, TRAV6, RP11-812E19.14, RP11-1021O19.2, IGKV2-4, MTCO3P7, OR12D2,
RP11-366M4.2, IGLV3-29, IGHV1OR15-1, RP11-294C11.4, TPSD1, PRB4, FRG2DP, MTND1P29, LL22NC03-88E1.18, LL22NC03-24A12.9, TRBJ1-1, CEMIP, RP11-205M3.1, RP11-810K23.6, IGLV3-17, SERPINA9, TRAV1-2, CTD-2210A23.1, AKAIN1, CTD-2105E13.6, RP11-639E23.1, TRAV34, MTCO2P31, CYP1A1, DYNLT3P2,
VN1R69P, MSANTD2P1, IGHD, RP11-475I24.7, GPR25, IGKV1OR2-11, IGKV1OR2-9, RP11-424E7.3, KPLCE, TRAV23DV6, TRAV5, IGLV5-48, FTHL18P, KRT125P, IGLV10-54, IGLVI-56, OR13J1, TRAV1-1, EI24P3, SNAP25, NFU1P2, CLEC6A, IGKV3D-7, RTP5, RP11-109M19.4,
TRBJ2-4, IGHV1OR15-4, RP11-361C13.1, RP11-756P10.1, AC010731.4, OR56A3, RP11-638D14.1, TRAV13-2, IGLV3-32, LL0XNC01-116E7.4, SLC6A17, KRT18P67, RP11-278J20.2, LRIT1, OR10H5, IGHG2, NPS, CNOT4P1, TRAV29DV5, AC099799.1, SALL4P6, RP11-498M14.1, PRAMEF4, RP11-250H24.7, IGHV2-26,
LCE1A, IGLV2-5, LCE1D, LORICRIN, RP11-74D3.2, IGLV2-33, DASS-397D15.5, IGHV1-17, AC062016.2, IGKV2D-30, RPL17P49, HLA-DPA3, ARIH2P1, CTD-2509G16.3, TRAV38-1, IGKV2OR22-3, DPPA5P2, HLA-DRB7, MTND1P17, OR13Z1P, RP11-125F14.2, TRBV4-2, IGKV2D-28, RP11-61D1.3, IGKV7-3,
KRTAP4-12, COX5AP2, CH17-224D4.2, CDSN, SOCS5P5, DEFB116, AC233755.1, TRBJ1-2, VN1R17P, IGLC2, ACTR3BP3, IGHVII-60-1, IGHV5-78, VN1R88P, TRBJ1-3, IGHV3-25, ADAMDEC1, HMGB3P26, RP11-11A9.1, TMEM151B, AC009518.2, RP11-231C14.8, MTCO1P7, BRD7P6, CXCL13,
DPPA3P3, KIR2DL3, SCRT1, TGM2, IGLVI-63, TRAV22, TRAV8-1, RPS12P24, IGLV3-1, CTD-2160D9.1, GOT1L1, PTCHD3P3, RP11-432M8.8, IGLV2-23, VN1R9P, RP11-638O6.1, RP11-566K19.11, ARL2BPP5, MAGEB4, RPL5P2, IGHV5-51, IGHGP, MTCO2P24, SOFU1, SPMIP10,
MBD3L1, RP11-432M8.9, KNOP1P3, IGHV3-64, MRPL45P1, TRBV6-2, AC093698.4, RP11-12A20.11, UNCX, IGHVII-31-1, IGKV1-37, LRFN2, OR5B21, CDH12P1, CDH12P3, RP11-974F13, IGHV3OR16-8, IGKV3-15, RP11-812E19.9, VPREB1, IGLV7-35, IGHV4-34, ATG3P1, UNC13A, RP11-1212A22.8,
NDUFA5P4, IGLV1-62, FABP5, IGKV1D-16, RP11-56P9.11, AF228730.8, LYPD6B, IGKV2-26, CABS1, RP11-351O2.2, DNAAF11P1, LCE2A, RP11-404F10.5, TRBV2, CTD-2272G21.1, CFB, AC103563.5, AL022345.11, IL36A, TRBJ1-4, KIR2DS1, TRAV3, FTH1P27, PRAMEF8, CD7
